Set: MP:0009758 impaired behavioral response to cocaine
Species: Mus musculus
Database: Enrichr library MGI Mammalian Phenotype 2017
Set type: genes associated with a phenotype

Genes (11):
- Serpina6 (serine (or cysteine) peptidase inhibitor, clade A, member 6)
- Gprasp1 (G protein-coupled receptor associated sorting protein 1)
- Dlg4 (discs large MAGUK scaffold protein 4)
- Cckbr (cholecystokinin B receptor)
- Cyfip2 (cytoplasmic FMR1 interacting protein 2)
- Grm5 (glutamate receptor, metabotropic 5)
- Slc18a2 (solute carrier family 18 (vesicular monoamine), member 2)
- Cd81 (CD81 antigen)
- Slc6a2 (solute carrier family 6 (neurotransmitter transporter, noradrenalin), member 2)
- Ppp1r1b (protein phosphatase 1, regulatory inhibitor subunit 1B)
- Drd1 (dopamine receptor D1)
